Organism: Homo sapiens
Source: Enrichr library Rare Diseases GeneRIF ARCHS4 Predictions
Set type: genes associated with a disease
Resource: https://www.ncbi.nlm.nih.gov/gene/about-generif

Genes (200):
PLXND1, OGFR, CCN2, C1S, LTBP1, PLEKHM2, ACP2, CHAD, TMTC1, NIBAN2, WDR81, GPR107, CKAP4, ISY1-RAB43, PIP5K1C, HTRA1, ANKH, ZDHHC7, LRP10, CD276, CYFIP1, COL16A1, TRIM8, ARAP1, SURF4,
PGAP6, SFRP4, TBC1D9B, PHC2, RAB35, AKT1, TMBIM1, GAA, ITGBL1, IGF2R, CTDSP1, GNS, CCKAR, NAGLU, GAK, ATRN, ACTN1, TAOK2, MINK1, FBN1, NDST1, OMD, MGAT1, DMP1, ERGIC1,
ADGRA2, ZDHHC5, NFE2L1, MYO1C, CNOT12, SNX33, SOST, SDF4, COL6A3, NCOR2, CAPNS1, SLC39A7, ZC3H7B, MXRA8, TFE3, TMEM127, FURIN, BCAR1, TLN1, COL18A1, FCGRT, INPPL1, ITGB1, ATXN7L3, ANGPTL7,
ZSWIM8, PPP1R12C, MAPKAPK2, COL10A1, H6PD, LAMB2, DPP4, ANGPTL2, TNFRSF1A, ANXA11, LTBP2, SEC61A1, DNM2, NUCB1, TGFB1, CIC, TGOLN2, GNA11, VASN, SLC4A2, CD151, LASP1, ANPEP, CHPF2, ZYX,
WDR1, KIRREL1, ARHGEF11, EXT1, MRC2, MGAT4B, LAMP1, FSTL1, KCTD12, GRINA, SNX9, PHEX, CHMP4B, RAPGEF1, PRKACA, TNS3, ABCD1, RCN3, SLC16A3, FLNA, AP3D1, CXCL14, PNPLA6, LRP1, TIMP2,
SELENON, SECTM1, C1R, CYBRD1, CLPTM1, SELENOP, UPF1, SH3BP5L, MAN2B1, GNAI2, DGKQ, SLC39A13, RRBP1, PXDC1, LAMC1, SLC12A4, ITGB5, MGRN1, TMEM259, EFEMP2, NBL1, RXRA, MMP2, SIRPA, HDLBP,
GRN, SLC38A10, ERF, COL1A1, POFUT2, TBC1D2B, COL6A1, MMP14, ENG, RRAS, IL13RA1, PLXNB2, PLCB3, METRNL, ARHGEF10L, VASP, IBSP, CDC42BPB, PPARD, MYO1D, MOGS, TTYH3, SBNO2, PACSIN2, COL6A2,
MVP, EMILIN1, TSPAN4, SLC15A3, SH3PXD2A, CD81, TPCN1, TPM4, CTSZ, PLEKHO2, MYH9, SEPTIN9, DNAJC5, INF2, CTSK, SH3PXD2B, KIAA2013, FKBP10, ISM1, MYO9B, GNB1, GNB2, SLC36A1, MEPE, RAB5C

Set: Osteomalacia
